Organism: Xenopus laevis
Source: Alliance of Genome Resources disease annotations
Evidence codes: IEA electronic annotation

Associated genes (2):
- csnk1d.L (casein kinase 1 delta L homeolog): implicated via orthology, IEA based on CSNK1D (Hsa)
- csnk1d.S (casein kinase 1 delta S homeolog): implicated via orthology, IEA based on CSNK1D (Hsa)

Disease: advanced sleep phase syndrome 2
An advanced sleep phase syndrome that has material basis in heterozygous mutation in the CSNK1D gene on chromosome 17q25.
Identifier: DOID:0110012
Synonyms: familial advanced sleep phase syndrome 2; FASPS2
Parent terms: is a advanced sleep phase syndrome
